# Cognitive Impairment with or Without Cerebellar Ataxia

Organism: Homo sapiens
Source: Rat Genome Database disease ontology annotations
Evidence codes: IAGP association of genotype and phenotype

Cognitive impairment with or without cerebellar ataxia is caused by heterozygous mutation in the SCN8A gene on chromosome 12q13. (OMIM)

Genes annotated directly (1):
- SCN8A (sodium voltage-gated channel alpha subunit 8): IAGP from ClinVar; IAGP from OMIM; IAGP from ClinVar PMID:16199547; 6 more

Identifier: DOID:9008255
Synonyms: CIAT
Parent terms: is a cognitive disorder
